Structure: lower limb of comma-shaped body
Species: Mus musculus
Database: Alliance of Genome Resources curated wild-type expression
Identifier: EMAPA:27847
Parent terms: part of comma-shaped body
Aspect: anatomical structure

Genes expressed here (21):
- Cdh4 (cadherin 4): (TS23, RNA in situ)
- Heyl (hairy/enhancer-of-split related with YRPW motif-like): (TS23, RNA in situ)
- Bach2os (BTB and CNC homology 2, opposite strand): (TS23, RNA in situ)
- Tcf21 (transcription factor 21): (TS23, RNA in situ)
- Cdh6 (cadherin 6): (TS23, RNA in situ)
- Gpr176 (G protein-coupled receptor 176): (TS23, RNA in situ)
- Lama1 (laminin, alpha 1): (TS23, RNA in situ)
- Pax8 (paired box 8): (TS23, RNA in situ)
- Npy (neuropeptide Y): (TS23, RNA in situ); (TS23, RNA in situ) PMID:19000842
- Tes (testin LIM domain protein): (TS23, RNA in situ)
- Jag1 (jagged 1): (TS23, RNA in situ)
- Wnt4 (WNT family member 4): (TS23, RNA in situ); (TS23, RNA in situ) PMID:18618131
- Ccnd1 (cyclin D1): (TS23, RNA in situ)
- Wt1 (WT1 transcription factor): (TS27, immunohistochemistry); (TS23, RNA in situ); 2 more
- Elavl1 (ELAV like RNA binding protein 1): (TS23, RNA in situ)
- Sncaip (synuclein, alpha interacting protein (synphilin)): (TS23, RNA in situ)
- Ptn (pleiotrophin): (TS23, RNA in situ)
- Lhx1 (LIM homeobox protein 1): (TS23, RNA in situ)
- Baz2a (bromodomain adjacent to zinc finger domain, 2A): (TS23, RNA in situ)
- Tmem100 (transmembrane protein 100): (TS23, RNA in situ)
- Ccdc86 (coiled-coil domain containing 86): (TS23, RNA in situ)
